# Lynch syndrome 1

Organism: Danio rerio
Source: Alliance of Genome Resources disease annotations
Evidence codes: IEA electronic annotation

A Lynch syndrome that has material basis in heterozygous mutations in the MSH2 gene on chromosome 2p21-p16.

Associated genes (1):
- msh2 (mutS homolog 2 (E. coli)): implicated via orthology, IEA based on MSH2 (Hsa)

Identifier: DOID:0070271
Synonyms: COCA 1; COCA1; Colon cancer, familial nonpolyposis, type 1; FCC1; hereditary non-polyposis colon cancer type 1; hereditary nonpolyposis colorectal cancer, type 1
Parent terms: is a Lynch syndrome
